GO0070330 aromatase activity
Rattus norvegicus, miEAA, miRWalk GO mature

microRNAs (2):
rno-miR-126a-5p, rno-miR-126a-3p
